# maturation of SSU-rRNA

Organism: Caenorhabditis elegans
Source: Gene Ontology annotations
Aspect: biological process
Evidence codes: IBA biological aspect of ancestor; IEA electronic annotation

Any process involved in the maturation of a precursor Small SubUnit (SSU) ribosomal RNA (rRNA) molecule into a mature SSU-rRNA molecule.

Genes annotated directly (2):
- ddx-52 (putative ATP-dependent RNA helicase DDX52): involved in, IEA; IBA
- nobh-1 (RNA-binding protein NOB1): involved in, IBA; IEA

Genes annotated directly: involved in, IBA (12):
- C04H5.1 (Multifunctional methyltransferase subunit TRM112-like protein)
- F13H8.2 (Small-subunit processome Utp12 domain-containing protein)
- glh-4 (ATP-dependent RNA helicase glh-4)
- lsm-6 (U6 snRNA-associated Sm-like protein LSm6)
- nol-14 (Nucleolar protein 14)
- riok-1 (Serine/threonine-protein kinase RIO1)
- riok-2 (Serine/threonine-protein kinase RIO2)
- riok-3 (Serine/threonine-protein kinase RIO3)
- rps-19 (Small ribosomal subunit protein eS19)
- rps-28 (Small ribosomal subunit protein eS28)
- snu-13 (Small nuclear ribonucleoprotein associated homolog 13)
- srfb-1 (Serum response factor-binding protein 1)

Further genes annotated to more specific terms (35):
aatf-1, B0280.9, C34E10.10, dcaf-13, F30A10.9, F54C9.9, F55F8.3, F57B10.8, K05C4.5, let-716, lpd-2, nath-10, nol-10, popl-1, rha-2, rps-13, rps-16, rps-21, rrsr-1, T01B7.5, T02H6.1, T10B5.3, T20B12.3, T22H9.1, tag-151,
toe-1, tsr-2, utp-20, wdr-46, Y41C4A.9, Y53C12B.1, Y54E5B.2, Y61A9LA.10, ZK1127.5, ZK792.5

Identifier: GO:0030490
Synonyms: SSU-rRNA maturation
Parent terms: is a rRNA processing; part of ribosomal small subunit biogenesis
Child terms with annotated genes: maturation of SSU-rRNA from tricistronic rRNA transcript (SSU-rRNA, 5.8S rRNA, LSU-rRNA) (34); rRNA acetylation involved in maturation of SSU-rRNA (1)
